Lymphoid cells in Heart
Homo sapiens, Enrichr library Descartes Cell Types and Tissue 2021

Set type: marker genes of a cell type
Resource: https://descartes.brotmanbaty.org/bbi/human-gene-expression-during-development/

Genes (110):
PAX5, LINC00861, XCL1, NCR3, TRAT1, CHI3L2, LEF1-AS1, CR2, TNIP3, KLRC2, SHISAL2A, IGKC, VPREB3, GNLY, FCRL2, ITK, GVINP1, CD96, LCK, MS4A1, FCRL1, PRF1, CD3G, GZMB, ZAP70,
CARD11, CD7, FOXP3, SEPTIN1, ANTXRLP1, TCF7, TNFRSF13B, IKZF3, FCMR, TNFSF11, MEAK7, CST7, TIGIT, KLRC4-KLRK1, LINC00426, RAB25, JCHAIN, CD19, SCML4, CD79B, ICOS, VPREB1, GPA33, TBX21, GZMK,
IFNG-AS1, LY9, ACAP1, CD52, POU2AF1, CRTAM, SKAP1, SIT1, GPR171, CXCR6, EDAR, DOC2GP, IGLL1, CD160, KLRF1, SELL, MATK, CD5, KLRK1, TMIGD2, LTA, CDKN2A, RASGRP1, FCRLA, PTPRCAP,
NKG7, PLCH2, DRD4, KLRC1, UBASH3A, TCL1A, CCR7, SAMD3, CXCR3, GBP2, FCRL3, IL2RB, BLK, TRBC2, SH2D1A, GZMM, SIRPG, THEMIS, SH2D1B, ISG20, GZMH, KLRB1, RAB19, GZMA, NCR1,
FLT3LG, SLAMF6, TSSK6, CD27, PDCD1, FCRL5, CD8B, IL18RAP, CD3D, SLAMF1
